Organism: Mus musculus
Source: miEAA, GO Annotations indirect mature

microRNAs (22):
mmu-miR-466b-3p, mmu-miR-3070-3p, mmu-miR-181a-5p, mmu-miR-340-5p, mmu-miR-465c-5p, mmu-miR-590-5p, mmu-miR-3070-2-3p, mmu-miR-376c-3p, mmu-miR-465b-5p, mmu-miR-466p-3p, mmu-miR-129-5p, mmu-miR-155-5p, mmu-miR-21a-5p, mmu-miR-466c-3p, mmu-miR-758-3p, mmu-miR-19b-3p, mmu-miR-18b-5p, mmu-miR-686, mmu-miR-465a-5p, mmu-miR-18a-5p, mmu-miR-1955-3p, mmu-miR-30e-5p

microRNA set: sphingolipid binding (GO:0046625)
